Organism: Homo sapiens
Source: ChEA3, ARCHS4 co-expression library
Content: the 300 genes whose expression follows the factor's most closely across public RNA-seq samples

Co-expressed genes (300):
CFAP144P1, PRM3, RNF151, ACTL7B, GOLGA6L7, FAM187B, DNAJB8, GOLGA6L10, PCSK4, GARIN5B, HOMER2P2, TBC1D28, GOLGA6D, PRR30, TMEM191C, H1-7, CCDC188, TXNDC2, CCDC185, SLC25A1P3, GARIN3, GARIN6, GOLGA6L2, SPATA31A1, GOLGA6L5P,
SPPL2C, SPATA3, ACTRT2, GARIN1B, GOLGA6B, GOLGA6L22, TBC1D3P2, GOLGA6L3P, GTSF1L, KIF2B, GTF2IP20, UBL4B, PFN3, TPPP2, HOMER2P1, NPIPB4, TMEM191A, GOLGA6C, TNP1, OR2H1, CABS1, SPATA31C2, GOLGA2P6, SRRM5, SPATA31D5P,
SPATA31F1, SPATA31D1, TRIM42, SPZ1, ACTRT1, TSSK2, CCDC54, GTF2IP12, SPATA31D3, LELP1, DUSP21, GOLGA6L6, NPIPB6, OR7E156P, UBQLN3, TBC1D3P1, TBC1D3B, ADAM6, GOLGA6L17P, CCDC63, SPATA32, PRM2, SPANXN5, HSFY1P1, TBC1D3G,
H1-9P, SMCP, SPATA31F2P, TBC1D3F, TMCO5B, SPATA31C1, SPATA31A3, MROH5, ODF1, NUP210P1, CST8, PPP1R2C, OR7E104P, TMEM191B, GARIN4, MEX3B, SPATA31A5, ELOA2, RNASEH1P2, PAGE3, HMGB4, GOLGA6A, SPATA31E1, TBC1D26, STPG3,
FNDC8, ANKRD30BP3, TTLL8, PRM1, CCDC196, IRGC, DRICH1, GARIN2, RTP5, NRARP, NSUN4, SMKR1, LRRC52, BPIFA3, ACSBG2, HLA-F, TP53TG3HP, PRSS37, AKAP4, UBQLNL, PDSS1P2, TSSK6, VN1R32P, ACTL9, IQCF6,
SLC6A10P, ETNK2, DNAJB3P, FAM238B, MYH7B, DNAAF3, TSSK1B, FSCB, SUN5, GIGYF2, FAM90A1, EVX1, ZMYND15, UBE2DNL, CTAGE1, HCN4, CLK2P1, ZCCHC13, OR11K1P, CALR3, TSKS, NPIPB7, TCP11, GOLGA8T, CAPZA3,
LRRC37A6P, SPANXN1, FNDC11, LMNTD2, FUNDC2P2, ST6GALNAC2, FBXO39, SPATA31A6, SPATA12, CIMAP1D, LRRIQ4, PGK2, GOLGA8F, SPACA4, CBY2, LRTM3, GAS2L1P2, ZDHHC19, MS4A14, GOLGA6L4, TEKT5, CIMIP4, HSPA1L, FAM186A, AXDND1,
SPDYE10, SEBOX, TMEM31, SPATA19, ARL2BPP3, PRSS58, SLFNL1, GOLGA8K, PRNT, TEX38, ASPDH, RNF148, PROCA1, GARIN1A, RHBDF1P1, OR5E1P, TRMT5, VCY, VCY1B, MARCHF10, BOD1L2, SPRR2C, CPAP, IGSF9, OR7E101P,
TBC1D3, SPEM1, NT5DC4, TRIM17, DNAJC4, TBC1D3H, RGS22, LRRC37A3, NPIPB15, POLR1HASP, USP6, TPD52L3, AKAP1, EIF4BP8, RGPD3, MROH7, MTRNR2L11, AGAP13P, KNCN, SUMO1P1, VN1R2, ZC3H18, KRT33A, GOLGA8G, SPATC1,
ZBTB47, TMPRSS4, CCIN, RPL31P57, FAM209A, RNASE11, GOLGA6L9, OR4M2, ACTL7A, CCER1, VCX2, STK32C, TSSK3, CCDC116, TBC1D29P, ZNF513, ADIG, FSCN1P1, GOLGA2P9, GOLGA8H, SPMIP10, ANKRD53, CCDC87, HNRNPLP2, RAD21L1,
GOLGA8O, HLA-V, FAM209B, GOLGA8UP, TTLL6, CABYR, AP2A1, NEFHP1, RPS6P21, DBIL5P, CCDC187, LRRC37A11P, ANKRD54P1, PHF1, IGLJ5, FAM170B, OR6X1, TBC1D3I, ZNF646, FAM153A, ZP3RP, OXCT2, HSFY1, NUMBL, CCDC136,
SSMEM1, SH3GL3, CYLC2, ODF2, LINC01347, DKKL1, EXOC3L1, RERE, TSPAN16, ISG20L2, OR6C65, CDK11A, LRRC37A9P, HPCA, SORBS3, VCX3B, LOXHD1, ZC3H10, FOXO6, NT5C1B, TBATA, LRRC37A12P, PHF2, POU2AF1, RNF133

Transcription factor: EVX2 (even-skipped homeobox 2)
